# neurofibromatosis

Organism: Mus musculus
Source: Alliance of Genome Resources disease annotations
Evidence codes: IEA electronic annotation

A group of disorders characterized by an autosomal dominant pattern of inheritance with high rates of spontaneous mutation and multiple neurofibromas or neurilemmomas. NEUROFIBROMATOSIS 1 (generalized neurofibromatosis) accounts for approximately 95% of cases, although multiple additional subtypes (e.g., NEUROFIBROMATOSIS 2, neurofibromatosis 3, etc.) have been described. (From Neurochirurgie 1998 Nov;44(4):267-72)

Associated genes (4):
- Nf1 (neurofibromin 1): implicated via orthology, IEA based on IRA1 (Sce), IRA2 (Sce), Nf1 (Dme)
- Nme1 (NME/NM23 nucleoside diphosphate kinase 1): implicated via orthology, IEA based on awd (Dme)
- Nme2 (NME/NM23 nucleoside diphosphate kinase 2): implicated via orthology, IEA based on awd (Dme)
- Prune1 (prune exopolyphosphatase): implicated via orthology, IEA based on pn (Dme)

Further genes annotated to more specific terms (8):
- Bglap (bone gamma carboxyglutamate protein)
- Bglap2 (bone gamma-carboxyglutamate protein 2)
- Bglap3 (bone gamma-carboxyglutamate protein 3)
- Coq6 (coenzyme Q6 monooxygenase)
- Lztr1 (leucine-zipper-like transcriptional regulator, 1)
- Nf2 (neurofibromin 2)
- Smarcb1 (SWI/SNF related BAF chromatin remodeling complex subunit B1)
- Vegfa (vascular endothelial growth factor A)

Identifier: DOID:8712
Synonyms: Multiple Neurofibroma; multiple neurofibromas; neurofibromatoses; neurofibromatosis syndrome; neurofibromatosis syndromes
Parent terms: is a autosomal dominant disease; is a RASopathy; is a Nervous System Heredodegenerative Disorders; is a Neurocutaneous Syndromes; is a Hereditary Neoplastic Syndromes; is a neurofibroma
Child terms with annotated genes: neurofibromatosis 1 (5); neurofibromatosis-Noonan syndrome (1); schwannomatosis (5)
